# actin filament polymerization (GO:0030041)

Organism: Homo sapiens
Source: miEAA, GO Annotations indirect mature

microRNAs (584):
hsa-let-7a-5p, hsa-let-7b-5p, hsa-let-7c-5p, hsa-let-7d-5p, hsa-let-7e-5p, hsa-let-7f-5p, hsa-let-7g-5p, hsa-let-7i-5p, hsa-miR-1-3p, hsa-miR-101-3p, hsa-miR-101-5p, hsa-miR-103b, hsa-miR-106a-5p, hsa-miR-106b-5p, hsa-miR-10b-5p, hsa-miR-1178-3p, hsa-miR-1178-5p, hsa-miR-1193, hsa-miR-1207-5p, hsa-miR-122-5p, hsa-miR-1226-3p, hsa-miR-1226-5p, hsa-miR-1228-3p, hsa-miR-1233-5p, hsa-miR-1237-3p,
hsa-miR-1238-5p, hsa-miR-124-3p, hsa-miR-1245b-5p, hsa-miR-1247-3p, hsa-miR-1248, hsa-miR-1252-3p, hsa-miR-1255a, hsa-miR-1255b-5p, hsa-miR-1256, hsa-miR-125a-3p, hsa-miR-125a-5p, hsa-miR-125b-5p, hsa-miR-127-5p, hsa-miR-1273h-5p, hsa-miR-1276, hsa-miR-1277-5p, hsa-miR-128-3p, hsa-miR-1285-3p, hsa-miR-1286, hsa-miR-1287-5p, hsa-miR-1289, hsa-miR-129-5p, hsa-miR-1293, hsa-miR-1304-3p, hsa-miR-1304-5p,
hsa-miR-1306-5p, hsa-miR-130a-3p, hsa-miR-130b-3p, hsa-miR-130b-5p, hsa-miR-1343-5p, hsa-miR-135a-5p, hsa-miR-136-5p, hsa-miR-140-3p, hsa-miR-141-5p, hsa-miR-142-3p, hsa-miR-142-5p, hsa-miR-143-5p, hsa-miR-144-3p, hsa-miR-1468-3p, hsa-miR-146a-5p, hsa-miR-146b-3p, hsa-miR-1470, hsa-miR-148a-3p, hsa-miR-148b-3p, hsa-miR-149-5p, hsa-miR-150-5p, hsa-miR-151a-5p, hsa-miR-152-3p, hsa-miR-155-5p, hsa-miR-15a-5p,
hsa-miR-15b-5p, hsa-miR-16-1-3p, hsa-miR-16-5p, hsa-miR-17-3p, hsa-miR-17-5p, hsa-miR-181a-5p, hsa-miR-181b-5p, hsa-miR-181c-5p, hsa-miR-181d-5p, hsa-miR-183-3p, hsa-miR-185-5p, hsa-miR-186-3p, hsa-miR-186-5p, hsa-miR-188-5p, hsa-miR-18a-3p, hsa-miR-18a-5p, hsa-miR-18b-3p, hsa-miR-1909-3p, hsa-miR-190a-3p, hsa-miR-1913, hsa-miR-1915-3p, hsa-miR-192-5p, hsa-miR-194-5p, hsa-miR-195-5p, hsa-miR-1972,
hsa-miR-1976, hsa-miR-19a-3p, hsa-miR-19b-3p, hsa-miR-200a-3p, hsa-miR-200b-3p, hsa-miR-202-3p, hsa-miR-202-5p, hsa-miR-203b-3p, hsa-miR-204-5p, hsa-miR-2054, hsa-miR-20a-5p, hsa-miR-20b-5p, hsa-miR-211-5p, hsa-miR-2110, hsa-miR-2115-3p, hsa-miR-2116-3p, hsa-miR-215-3p, hsa-miR-215-5p, hsa-miR-216a-3p, hsa-miR-216a-5p, hsa-miR-216b-5p, hsa-miR-218-5p, hsa-miR-219b-3p, hsa-miR-223-3p, hsa-miR-223-5p,
hsa-miR-224-3p, hsa-miR-224-5p, hsa-miR-2278, hsa-miR-2355-3p, hsa-miR-2355-5p, hsa-miR-2392, hsa-miR-23b-3p, hsa-miR-24-3p, hsa-miR-2467-5p, hsa-miR-25-3p, hsa-miR-26b-5p, hsa-miR-27a-3p, hsa-miR-27b-3p, hsa-miR-2861, hsa-miR-296-3p, hsa-miR-297, hsa-miR-300, hsa-miR-301a-3p, hsa-miR-301b-3p, hsa-miR-302a-3p, hsa-miR-302b-3p, hsa-miR-302c-3p, hsa-miR-302c-5p, hsa-miR-302d-3p, hsa-miR-302e,
hsa-miR-3065-5p, hsa-miR-30b-3p, hsa-miR-30c-1-3p, hsa-miR-30c-2-3p, hsa-miR-30c-5p, hsa-miR-31-5p, hsa-miR-3122, hsa-miR-3123, hsa-miR-3124-3p, hsa-miR-3125, hsa-miR-3126-5p, hsa-miR-3128, hsa-miR-3135b, hsa-miR-3137, hsa-miR-3142, hsa-miR-3145-5p, hsa-miR-3150a-3p, hsa-miR-3151-3p, hsa-miR-3157-3p, hsa-miR-3161, hsa-miR-3169, hsa-miR-3173-5p, hsa-miR-3175, hsa-miR-3183, hsa-miR-3187-3p,
hsa-miR-3187-5p, hsa-miR-3192-3p, hsa-miR-3194-3p, hsa-miR-3198, hsa-miR-3199, hsa-miR-32-5p, hsa-miR-320a-3p, hsa-miR-323a-3p, hsa-miR-324-3p, hsa-miR-324-5p, hsa-miR-328-3p, hsa-miR-329-3p, hsa-miR-329-5p, hsa-miR-331-3p, hsa-miR-335-5p, hsa-miR-337-3p, hsa-miR-342-3p, hsa-miR-346, hsa-miR-34a-5p, hsa-miR-3529-3p, hsa-miR-3529-5p, hsa-miR-361-5p, hsa-miR-3612, hsa-miR-3613-3p, hsa-miR-3617-5p,
hsa-miR-362-3p, hsa-miR-3620-3p, hsa-miR-3622b-5p, hsa-miR-363-3p, hsa-miR-3646, hsa-miR-3652, hsa-miR-365a-3p, hsa-miR-365b-3p, hsa-miR-3663-5p, hsa-miR-3665, hsa-miR-3666, hsa-miR-3667-3p, hsa-miR-367-3p, hsa-miR-3671, hsa-miR-3674, hsa-miR-3677-5p, hsa-miR-3681-3p, hsa-miR-3685, hsa-miR-3686, hsa-miR-3689a-3p, hsa-miR-3689b-3p, hsa-miR-3689c, hsa-miR-369-3p, hsa-miR-3714, hsa-miR-371a-5p,
hsa-miR-371b-5p, hsa-miR-372-3p, hsa-miR-372-5p, hsa-miR-373-3p, hsa-miR-373-5p, hsa-miR-374a-3p, hsa-miR-374a-5p, hsa-miR-374b-5p, hsa-miR-374c-5p, hsa-miR-375-3p, hsa-miR-378a-5p, hsa-miR-378j, hsa-miR-379-5p, hsa-miR-381-3p, hsa-miR-383-3p, hsa-miR-384, hsa-miR-3913-5p, hsa-miR-3916, hsa-miR-3918, hsa-miR-3922-5p, hsa-miR-3925-5p, hsa-miR-3927-5p, hsa-miR-3928-5p, hsa-miR-3934-5p, hsa-miR-3944-5p,
hsa-miR-3976, hsa-miR-409-3p, hsa-miR-411-5p, hsa-miR-424-5p, hsa-miR-425-3p, hsa-miR-4260, hsa-miR-4262, hsa-miR-4279, hsa-miR-4282, hsa-miR-429, hsa-miR-4294, hsa-miR-4295, hsa-miR-4309, hsa-miR-4310, hsa-miR-4311, hsa-miR-4430, hsa-miR-4433a-3p, hsa-miR-4433b-3p, hsa-miR-4433b-5p, hsa-miR-4435, hsa-miR-4438, hsa-miR-4446-5p, hsa-miR-4451, hsa-miR-4458, hsa-miR-4469,
hsa-miR-4473, hsa-miR-4481, hsa-miR-4483, hsa-miR-4487, hsa-miR-4500, hsa-miR-4501, hsa-miR-450a-1-3p, hsa-miR-450a-2-3p, hsa-miR-450b-5p, hsa-miR-4510, hsa-miR-4512, hsa-miR-4515, hsa-miR-4520-2-3p, hsa-miR-4520-3p, hsa-miR-4524b-3p, hsa-miR-4528, hsa-miR-4530, hsa-miR-4533, hsa-miR-4534, hsa-miR-4535, hsa-miR-454-3p, hsa-miR-454-5p, hsa-miR-4635, hsa-miR-4646-3p, hsa-miR-4650-3p,
hsa-miR-4652-5p, hsa-miR-4658, hsa-miR-4659a-3p, hsa-miR-4659b-3p, hsa-miR-4662a-3p, hsa-miR-4667-3p, hsa-miR-4668-5p, hsa-miR-4671-3p, hsa-miR-4678, hsa-miR-4681, hsa-miR-4685-5p, hsa-miR-4690-5p, hsa-miR-4691-5p, hsa-miR-4694-3p, hsa-miR-4695-3p, hsa-miR-4695-5p, hsa-miR-4697-3p, hsa-miR-4698, hsa-miR-4701-5p, hsa-miR-4713-5p, hsa-miR-4716-5p, hsa-miR-4720-3p, hsa-miR-4720-5p, hsa-miR-4722-3p, hsa-miR-4722-5p,
hsa-miR-4723-3p, hsa-miR-4731-5p, hsa-miR-4735-5p, hsa-miR-4736, hsa-miR-4740-5p, hsa-miR-4742-3p, hsa-miR-4745-5p, hsa-miR-4747-3p, hsa-miR-4747-5p, hsa-miR-4753-3p, hsa-miR-4755-3p, hsa-miR-4755-5p, hsa-miR-4757-5p, hsa-miR-4758-5p, hsa-miR-4762-5p, hsa-miR-4763-3p, hsa-miR-4775, hsa-miR-4778-3p, hsa-miR-4781-3p, hsa-miR-4790-5p, hsa-miR-4799-3p, hsa-miR-4800-5p, hsa-miR-483-3p, hsa-miR-484, hsa-miR-492,
hsa-miR-495-3p, hsa-miR-497-5p, hsa-miR-498-5p, hsa-miR-4999-5p, hsa-miR-5006-3p, hsa-miR-5011-5p, hsa-miR-502-5p, hsa-miR-504-3p, hsa-miR-5088-3p, hsa-miR-5093, hsa-miR-510-5p, hsa-miR-511-3p, hsa-miR-512-3p, hsa-miR-5189-5p, hsa-miR-518a-5p, hsa-miR-5193, hsa-miR-5196-5p, hsa-miR-519a-3p, hsa-miR-519b-3p, hsa-miR-519c-3p, hsa-miR-519d-3p, hsa-miR-520a-3p, hsa-miR-520b-3p, hsa-miR-520c-3p, hsa-miR-520d-3p,
hsa-miR-520e-3p, hsa-miR-520f-3p, hsa-miR-520g-3p, hsa-miR-520h, hsa-miR-522-3p, hsa-miR-526b-3p, hsa-miR-527, hsa-miR-539-5p, hsa-miR-541-3p, hsa-miR-542-3p, hsa-miR-542-5p, hsa-miR-548aj-5p, hsa-miR-548an, hsa-miR-548as-3p, hsa-miR-548at-5p, hsa-miR-548aw, hsa-miR-548c-3p, hsa-miR-548e-5p, hsa-miR-548f-5p, hsa-miR-548g-5p, hsa-miR-548p, hsa-miR-548s, hsa-miR-548x-5p, hsa-miR-552-5p, hsa-miR-5571-5p,
hsa-miR-5572, hsa-miR-558, hsa-miR-5580-3p, hsa-miR-5587-5p, hsa-miR-5588-5p, hsa-miR-5589-5p, hsa-miR-561-3p, hsa-miR-561-5p, hsa-miR-562, hsa-miR-567, hsa-miR-568, hsa-miR-5680, hsa-miR-5681b, hsa-miR-5683, hsa-miR-5688, hsa-miR-5691, hsa-miR-5692a, hsa-miR-5692b, hsa-miR-5692c, hsa-miR-5693, hsa-miR-5697, hsa-miR-5698, hsa-miR-570-3p, hsa-miR-5700, hsa-miR-5701,
hsa-miR-574-3p, hsa-miR-574-5p, hsa-miR-576-5p, hsa-miR-582-5p, hsa-miR-583, hsa-miR-584-3p, hsa-miR-586, hsa-miR-588, hsa-miR-590-3p, hsa-miR-599, hsa-miR-603, hsa-miR-605-3p, hsa-miR-606, hsa-miR-6069, hsa-miR-607, hsa-miR-612, hsa-miR-6124, hsa-miR-6127, hsa-miR-6129, hsa-miR-6130, hsa-miR-6131, hsa-miR-6132, hsa-miR-6133, hsa-miR-615-3p, hsa-miR-616-5p,
hsa-miR-619-5p, hsa-miR-622, hsa-miR-623, hsa-miR-624-3p, hsa-miR-627-5p, hsa-miR-629-3p, hsa-miR-634, hsa-miR-641, hsa-miR-6499-3p, hsa-miR-650, hsa-miR-6504-3p, hsa-miR-6505-5p, hsa-miR-651-3p, hsa-miR-6511b-5p, hsa-miR-6513-3p, hsa-miR-6513-5p, hsa-miR-6514-5p, hsa-miR-652-3p, hsa-miR-654-5p, hsa-miR-655-3p, hsa-miR-657, hsa-miR-659-5p, hsa-miR-6722-3p, hsa-miR-6727-3p, hsa-miR-6728-3p,
hsa-miR-6734-3p, hsa-miR-6734-5p, hsa-miR-6736-3p, hsa-miR-6744-3p, hsa-miR-6744-5p, hsa-miR-6747-3p, hsa-miR-6749-3p, hsa-miR-6752-3p, hsa-miR-6763-5p, hsa-miR-6764-5p, hsa-miR-6769a-5p, hsa-miR-6769b-3p, hsa-miR-6769b-5p, hsa-miR-6777-3p, hsa-miR-6777-5p, hsa-miR-6778-3p, hsa-miR-6778-5p, hsa-miR-6779-5p, hsa-miR-6780a-5p, hsa-miR-6782-5p, hsa-miR-6787-3p, hsa-miR-6788-5p, hsa-miR-6790-3p, hsa-miR-6790-5p, hsa-miR-6792-3p,
hsa-miR-6793-3p, hsa-miR-6795-3p, hsa-miR-6799-3p, hsa-miR-6800-3p, hsa-miR-6801-3p, hsa-miR-6805-3p, hsa-miR-6806-3p, hsa-miR-6808-5p, hsa-miR-6809-3p, hsa-miR-6810-3p, hsa-miR-6810-5p, hsa-miR-6811-5p, hsa-miR-6812-3p, hsa-miR-6814-5p, hsa-miR-6817-3p, hsa-miR-6819-3p, hsa-miR-6821-3p, hsa-miR-6823-5p, hsa-miR-6825-5p, hsa-miR-6826-3p, hsa-miR-6828-3p, hsa-miR-6832-3p, hsa-miR-6832-5p, hsa-miR-6834-5p, hsa-miR-6836-5p,
hsa-miR-6837-3p, hsa-miR-6837-5p, hsa-miR-6838-5p, hsa-miR-6839-5p, hsa-miR-6851-3p, hsa-miR-6857-5p, hsa-miR-6859-5p, hsa-miR-6860, hsa-miR-6861-3p, hsa-miR-6865-3p, hsa-miR-6866-3p, hsa-miR-6867-3p, hsa-miR-6867-5p, hsa-miR-6868-3p, hsa-miR-6868-5p, hsa-miR-6873-3p, hsa-miR-6875-3p, hsa-miR-6875-5p, hsa-miR-6877-3p, hsa-miR-6878-3p, hsa-miR-6883-3p, hsa-miR-6886-3p, hsa-miR-6887-3p, hsa-miR-6889-5p, hsa-miR-6893-5p,
hsa-miR-7-1-3p, hsa-miR-7-2-3p, hsa-miR-7110-3p, hsa-miR-7150, hsa-miR-7151-3p, hsa-miR-7157-5p, hsa-miR-7158-3p, hsa-miR-764, hsa-miR-767-3p, hsa-miR-769-5p, hsa-miR-7976, hsa-miR-8052, hsa-miR-8071, hsa-miR-8080, hsa-miR-8081, hsa-miR-8082, hsa-miR-8485, hsa-miR-873-5p, hsa-miR-874-3p, hsa-miR-877-5p, hsa-miR-885-5p, hsa-miR-887-5p, hsa-miR-92a-2-5p, hsa-miR-92a-3p, hsa-miR-92b-3p,
hsa-miR-93-5p, hsa-miR-937-5p, hsa-miR-938, hsa-miR-939-5p, hsa-miR-940, hsa-miR-942-5p, hsa-miR-9500, hsa-miR-98-5p, hsa-miR-99a-5p
